dystonia 24
Homo sapiens, Alliance of Genome Resources disease annotations

A focal dystonia that is characterized by focal dystonia affecting the neck, laryngeal muscles, and muscles of the upper limbs, and has material basis in autosomal dominant inheritance of heterozygous mutation in the anoctamin 3 (ANO3) gene on chromosome 11p14.

Identifier: DOID:0090052
Synonyms: ANO3-RELATED DISORDER; DYT24
Parent terms: is a autosomal dominant disease; is a focal dystonia
Evidence codes: IAGP association of genotype and phenotype

Associated genes (1):
- ANO3 (anoctamin 3): implicated, IAGP
